chitosanase activity
Aspergillus nidulans FGSC A4, Gene Ontology annotations

Catalysis of the endohydrolysis of beta-1,4-linkages between N-acetyl-D-glucosamine and D-glucosamine residues in a partly acetylated chitosan.

Identifier: GO:0016977
Parent terms: is a hydrolase activity, hydrolyzing O-glycosyl compounds
Aspect: molecular function
Evidence codes: IEA electronic annotation

Genes annotated directly (2):
- ANIA_11051 (uncharacterized protein): enables, IEA
- ANIA_04686 (putative chitosanase): enables, IEA
